GO0007205 protein kinase c activating g protein coupled receptor signaling pathway
Homo sapiens, miEAA, miRWalk GO mature

microRNAs (36):
hsa-miR-378a-3p, hsa-miR-27b-3p, hsa-miR-155-5p, hsa-miR-615-3p, hsa-miR-224-5p, hsa-miR-21-5p, hsa-miR-766-3p, hsa-miR-149-5p, hsa-miR-877-3p, hsa-miR-148b-3p, hsa-miR-128-3p, hsa-let-7a-5p, hsa-miR-375-3p, hsa-miR-96-5p, hsa-miR-335-5p, hsa-miR-1-3p, hsa-miR-101-3p, hsa-miR-484, hsa-miR-7-5p, hsa-miR-181c-5p, hsa-miR-877-5p, hsa-miR-107, hsa-miR-483-3p, hsa-miR-106b-5p, hsa-miR-9-5p,
hsa-miR-93-3p, hsa-miR-124-3p, hsa-miR-26b-5p, hsa-miR-331-3p, hsa-miR-192-5p, hsa-miR-16-5p, hsa-miR-215-5p, hsa-miR-199a-5p, hsa-miR-200c-3p, hsa-miR-203a-3p, hsa-miR-20a-5p
